# CBM complex

Organism: Bos taurus
Source: Gene Ontology annotations
Aspect: cellular component
Evidence codes: IEA electronic annotation

A protein complex comprising Bcl10, MALT1 and a CARD domain-containing protein (CARD9, CARD10 or CARD11); plays a role in signal transduction during NF-kappaB activation.

Genes annotated directly (2):
- CARD9 (caspase recruitment domain family member 9): part of, IEA
- CARD11 (caspase recruitment domain family member 11): part of, IEA

Identifier: GO:0032449
Synonyms: CARMA1-BCL10-Malt1 complex
Parent terms: is a intracellular protein-containing complex
